Organism: Homo sapiens
Source: miEAA, GO Annotations indirect mature

microRNAs (64):
hsa-miR-6133 hsa-miR-7975 hsa-miR-548f-5p hsa-miR-5193 hsa-miR-6739-5p hsa-miR-4282 hsa-miR-155-5p hsa-miR-124-5p hsa-miR-32-5p hsa-miR-3124-3p hsa-miR-4538 hsa-miR-3150b-3p hsa-miR-30e-3p hsa-miR-3650 hsa-miR-548g-5p hsa-miR-6791-3p hsa-miR-92a-3p hsa-miR-5700 hsa-miR-6867-5p hsa-miR-6129 hsa-miR-6829-3p hsa-miR-6733-5p hsa-miR-1257 hsa-miR-544a hsa-miR-130b-5p
hsa-miR-92b-3p hsa-miR-5001-3p hsa-miR-106a-5p hsa-miR-6873-5p hsa-miR-3153 hsa-miR-4455 hsa-miR-6127 hsa-miR-493-5p hsa-miR-548aj-5p hsa-miR-6836-3p hsa-miR-4453 hsa-miR-765 hsa-miR-3685 hsa-miR-4666a-5p hsa-miR-384 hsa-miR-7106-5p hsa-miR-1468-3p hsa-miR-4727-5p hsa-miR-383-5p hsa-miR-4739 hsa-miR-548x-5p hsa-miR-574-5p hsa-miR-1321 hsa-miR-6738-3p hsa-miR-30d-3p
hsa-miR-30a-3p hsa-miR-6778-3p hsa-miR-548e-5p hsa-miR-4510 hsa-miR-5571-3p hsa-miR-4756-5p hsa-miR-548aw hsa-miR-4784 hsa-miR-335-5p hsa-miR-6130 hsa-miR-5009-3p hsa-miR-3177-5p hsa-miR-224-5p hsa-miR-5197-3p

microRNA set: selenium binding (GO:0008430)
